Organism: Bos taurus
Source: Gene Ontology annotations
Aspect: biological process
Evidence codes: IBA biological aspect of ancestor

Genes annotated directly (1):
- DCT (dopachrome tautomerase): involved in, IBA

GO term: ventricular zone neuroblast division
The proliferation of neuroblasts in the ventricular zone of the cerebral cortex. The neuronal progenitors of these cells will migrate radially.
Identifier: GO:0021847
Synonyms: neuroblast division in ventricular zone
Parent terms: is a forebrain ventricular zone progenitor cell division; is a forebrain neuroblast division
